Gene set: blue cone monochromacy
Species: Homo sapiens
Database: Harmonizome dataset DISEASES Text-mining Gene-Disease Association Evidence Scores
Description: An achromatopsia that is characterized by severely impaired color discrimination, low visual acuity, nystagmus, photophobia due to the absence of functional long wavelength-sensitive and medium wavelength-sensitive cones in the retina and has_material_basis_in recessive X-linked inheritance. (Human Disease Ontology, DOID_0050679)
Set type: disease
Association: gene-disease associations from automated text-mining of biomedical literature
Measurement: association by text-mining

Genes (12):
- OPN1LW (opsin 1, long wave sensitive)
- OPN1MW2 (opsin 1, medium wave sensitive 2)
- OPN1MW (opsin 1, medium wave sensitive)
- TEX28P2 (TEX28 pseudogene 2)
- TEX28 (testis expressed 28)
- CNGB3 (cyclic nucleotide gated channel subunit beta 3)
- SOX3 (SRY-box transcription factor 3)
- CNGA3 (cyclic nucleotide gated channel subunit alpha 3)
- NYX (nyctalopin)
- CDR1 (cerebellar degeneration related 1)
- RHO (rhodopsin)
- GLB1 (galactosidase beta 1)
